Organism: Saccharomyces cerevisiae S288C
Source: Gene Ontology annotations
Aspect: cellular component
Evidence codes: EXP inferred from experiment; IBA biological aspect of ancestor; IDA direct assay; IEA electronic annotation

Genes annotated directly (6):
- ACF2 (endo-1,3(4)-beta-glucanase): is active in, IBA
- CHS1 (chitin synthase CHS1): is active in, IBA
- CHS2 (chitin synthase CHS2): is active in, IBA
- DNF1 (aminophospholipid-translocating P4-type ATPase DNF1): located in, EXP PMID:22308393; IEA
- DSE4 (endo-1,3(4)-beta-glucanase): is active in, IBA | located in, IDA PMID:12455695
- EGT2 (Egt2p): located in, IDA PMID:15452134

Further genes annotated to more specific terms (4):
GAS1, RGL1, CDC24, RGD2

GO term: cell septum
A structure composed of peptidoglycan and often chitin in addition to other materials. It usually forms perpendicular to the long axis of a cell or hypha and grows centripetally from the cell wall to the center of the cell and often functions in the compartmentalization of a cell into two daughter cells.
Identifier: GO:0030428
Synonyms: cross wall
Parent terms: is a cellular anatomical structure
Child terms with annotated genes: division septum (4)
